# Mask-like facies

Organism: Homo sapiens
Source: Enrichr library DisGeNET
Set type: genes associated with a disease
Resource: https://www.disgenet.org

Genes (28):
- TH (tyrosine hydroxylase)
- ACTA1 (actin alpha 1, skeletal muscle)
- ATP13A2 (ATPase cation transporting 13A2)
- UBA5 (ubiquitin like modifier activating enzyme 5)
- FMR1 (fragile X messenger ribonucleoprotein 1)
- PAX6 (paired box 6)
- FKTN (fukutin)
- PLXND1 (plexin D1)
- HSPG2 (heparan sulfate proteoglycan 2)
- ITPR1 (inositol 1,4,5-trisphosphate receptor type 1)
- PDGFRB (platelet derived growth factor receptor beta)
- PIEZO2 (piezo type mechanosensitive ion channel component 2)
- REV3L (REV3 like, DNA directed polymerase zeta catalytic subunit)
- DCTN1 (dynactin subunit 1)
- MYH3 (myosin heavy chain 3)
- SMCHD1 (structural maintenance of chromosomes flexible hinge domain containing 1)
- DMPK (DM1 protein kinase)
- KCNJ6 (potassium inwardly rectifying channel subfamily J member 6)
- DUX4 (double homeobox 4)
- PDGFB (platelet derived growth factor subunit B)
- FRG1 (FSHD region gene 1)
- MTM1 (myotubularin 1)
- TRIM32 (tripartite motif containing 32)
- PABPN1 (poly(A) binding protein nuclear 1)
- NR4A2 (nuclear receptor subfamily 4 group A member 2)
- SNCAIP (synuclein alpha interacting protein)
- SLC20A2 (solute carrier family 20 member 2)
- ATP7A (ATPase copper transporting alpha)
